# RIN1

Organism: Homo sapiens
Source: Enrichr library BioPlex 2017
Set type: proteins that physically interact with the named protein or belong to its complex
Resource: http://bioplex.hms.harvard.edu/

Genes (13):
- YWHAH (tyrosine 3-monooxygenase/tryptophan 5-monooxygenase activation protein eta)
- ABL2 (ABL proto-oncogene 2, non-receptor tyrosine kinase)
- RRAS (RAS related)
- YWHAE (tyrosine 3-monooxygenase/tryptophan 5-monooxygenase activation protein epsilon)
- RRAS2 (RAS related 2)
- KRAS (KRas proto-oncogene, GTPase)
- ABL1 (ABL proto-oncogene 1, non-receptor tyrosine kinase)
- NRAS (NRAS proto-oncogene, GTPase)
- YWHAZ (tyrosine 3-monooxygenase/tryptophan 5-monooxygenase activation protein zeta)
- ANKS1A (ankyrin repeat and sterile alpha motif domain containing 1A)
- YWHAG (tyrosine 3-monooxygenase/tryptophan 5-monooxygenase activation protein gamma)
- ISCA1 (iron-sulfur cluster assembly 1)
- HRAS (HRas proto-oncogene, GTPase)
